Set: H3K36me3 heart mm9
Species: Mus musculus
Database: Enrichr library ENCODE Histone Modifications 2015
Set type: genes marked by a histone modification in a cell type, from ChIP-seq
Resource: http://genome.ucsc.edu/ENCODE/downloads.html

Genes (2000):
Prkci, Plscr1, Adcy10, Cdkn2c, Zfp799, 2310057M21Rik, Ubiad1, Zfp106, Acot6, Strn, Ccdc192, Fxyd7, Snora69, Slc25a53, Cr1l, Mir30b, Ipo11, Col3a1, Glud1, Selenop, Dctn3, Ddx50, H2ac8, Ptp4a1, Rbbp7,
Cd34, Lyl1, Akr1a1, Mir3074-1, Rbm28, Dhx29, Lypd8l, Kif4, Obi1, Zfp287, Hikeshi, Osgin2, Mipol1, Dcaf17, Lig4, Uhmk1, Scarna3b, Qtrt2, Zbtb26, Map3k20, Snora52, St8sia4, Med19, Utp15, Gtf2f2,
Dzip3, Exoc5, Bms1, Exoc1, Ykt6, Msl3l2, Spta1, Memo1, Rdx, Mrpl57, Capn3, Mir301, Arl6, Poldip2, Mlip, Ankle2, Usp8, Rasa1, Asb3, Tbp, Pqbp1, E2f5, Poc1b, Fsbp, Mir744,
Fbxo5, Aarsd1, DEAR1, Suv39h2, Pttg1, Gpalpp1, Zfp354c, Mirlet7f-1, Il6st, Hsf5, Ttll4, Eaf2, Tfpi, Klhl12, 1810006J02Rik, Lrrc28, Capn7, Ndufa9, Ankrd52, Ash1l, Fer, Sik3, Me2, Prr13, Gca,
Vps39, Golm2, H3c10, Vcan, Ndufb3, Adipor1, Gosr2, Cntf, Tmem19, Pacrgl, Prrg4, Zfp655, Dop1a, Minpp1, Plac1, Spata6, Tbrg3, Mir128-1, 2210016L21Rik, Wdr7, Rbis, Larp4, Slc25a12, Zkscan7, Slc5a6,
Lpar6, Ift52, 4933407G14Rik, B230216N24Rik, Ramacl, Caprin2, Mfsd6, Tmem184c, Snora74a, Polh, Sgcz, Hilpda, Trp53inp1, Sppl2a, Ganab, Filip1, Rnps1, Rab3b, Polr3c, Mir1839, Tm2d2, Aars1, Snord16a, Cxcl1, Spen,
Mroh8, AU040972, Pafah1b1, Eral1, Rgma, Thoc2l, Pik3ca, Cep20, Wdr53, Fcho2, Gpx8, Tmem170b, Lima1, Cox10, Fan1, Snora28, Ndufaf4, G2e3, Scarna10, Dctn4, Sgcg, Cirsr, Clec1a, Myl12a, Mir3471-1,
Cspp1, Cbfa2t2, Vcam1, Cracr2b, Abi2, Omd, Hemk2, Rap2c, C730036E19Rik, Mir92-1, Copg2, Fau, Gins4, A730056A06Rik, Timm17b, Ascc2, 4732491K20Rik, Gm9961, Gbe1, Osbpl8, Kdg4, 1810012K16Rik, 1700119H24Rik, Dyrk1a, Arfgef1,
Dcun1d5, Fkbp9, Mir1898, Cwf19l2, Fmo2, Cd36, Epc1, Mterf1b, Tmem81, Ccdc141, Rbm47, Rbm3os, Ccnl2, Tada2a, Dmp1, Tnpo1, Mnat1, Aamdc, Mir1a-2, Ormdl2, Mirlet7f-2, Tstd3, Cyp39a1, Snhg1, Steap4,
Atp13a3, Zfp961, Gpam, Smim10l1, Akap9, Nedd8, D730005E14Rik, Stom, Srbd1, Srp72, Zfp595, Cyria, Orai3, Slc35a3, Aven, Dnajc8, Itgb3bp, Tstd2, Prkaa1, Elf2, Hif1a, Cyp2j9, Vps26c, Ahcyl2, Mrpl45,
Zfp182, Mir21a, Bnip1, Nop10, 4930594C11Rik, Rpap1, Dtna, Fntb, Ncstn, Oip5os1, Mrpl32, Mlf2, Snord8, Rs1, H3c1, Emc9, Gorab, Rpgr, Mcoln1, Lekr1, Selenoh, H2ac12, Gripap1, Usf3, Raph1,
Tmbim4, Snapin, Mir99a, Slain2, Kantr, Mir695, Tufm, Washc4, Zfp709, Snx3, BC039771, Osbpl9, Terf2, Gm13749, Mpp4, Zng1, Nemp2, Gpr155, Bcas2, Rab12, Eif2b3, Emc4, Sgo1, Nsun3, Serp1,
Pdgfd, Mir181a-2, Arl5b, Tnfaip6, Zfp395, Arhgef5, Snord88a, Abraxas1, Cops7b, Rplp2, Enox2, Trmt1, Abraxas2, Zfp942, Mir107, Gm4814, Preb, Nfkbiz, E130310I04Rik, Ncor1, Mir25, Cenpk, Med23, Ggh, Dbr1,
Dnajc5, Actr10, Nkiras1, Ecd, H3c11, Adam17, Casp4, Dmac1, Spata1, Ube2z, BC027231, Tep1, Upf2, Ppbp, E230016M11Rik, Btbd10, Zfp512, 1810062O18Rik, H3c14, Prps1l3, Tmem177, Eif3m, BC030336, Dnaaf19, Mfap1b,
Pigp, H4c6, Tlk1, Zfpm2, Mtrf1, Ube2s, Zfp943, Rock2, Chuk, Psma2, Grm8, Rhobtb3, Yipf7, Ncapg, A930013F10Rik, Gng11, Acadm, Rmdn2, Ttc17, D630010B17Rik, Snapc5, Arel1, Kcnj13, Tnfsf18, Sult1a1,
Yes1, Itga10, Slc25a26, 9230112J17Rik, Mir3092, Gbp7, 1700028E10Rik, Zfp275, Hdac8, Taf12, Ankra2, Gas5, Mlxip, Traf3, Napepld, Mfap1a, Snord73a, Bet1, Mettl21c, Filip1l, Gm15421, Parp6, Sf3a3, Psma6, Ly96,
Spg11, Gm15787, Dnaja3, Mir302c, Baz2b, AW112010, Mad2l1, Pex2, Fry, Nfxl1, Mir103-1, Chek1, Ndufaf1, Klhl33, Gprasp3, Zfp52, Snord4a, Usp53, Cog4, Larp4b, Urb2, 9330117O12Rik, Osgep, Hycc2, Cstf3,
Psmd5, Gm13315, Trappc9, Polr2g, Cstpp1, Gm12191, Enpp1, Bphl, Agl, Erc1, Vamp4, Mir16-1, 6230400D17Rik, Mir322, Iftap, Eef1e1, Neu3, Txndc17, Rad54l2, Mex3c, Hivep1, Crbn, Fcf1, Vti1b, Hacd4,
Map4k5, Zfp760, Rubcn, Parva, Snord23, Magi3, Stk39, Tuba1b, Ctla2b, Vsig2, Myct1, Cmklr2, Ankrd26, Xrn2, E030003E18Rik, Snrpg, Gnl3l, Nipa2, H4c1, Gm5512, Itpkb, Heatr5a, Mid1ip1, 4930413E15Rik, Arhgap27os3,
Hbp1, Mir3066, Foxo4, Pgap3, Prg4, Kcnrg, Asb14, Patl1, H2ac15, Slc3a2, H4c9, Aplf, Sgms1os1, Dnajc19, Xrn1, Snord22, Carf, Plekha6, Dhx30, Cibar1, Gm20199, Tex9, AI429214, Scrn3, Rnf6,
Fbxo4, Wrn, Smarce1, Gm16023, Mir93, Ganc, Gtf2h5, Ldhb, Trim44, Btaf1, Cox17, Eea1, Xiap, Asf1a, D330041H03Rik, Capzb, Eda2r, Avil, Afg2b, Suz12, Eid2, Swt1, Zdhhc13, Cse1l, Chml,
Msmp, Snapc1, Tnrc6a, Coq3, Trim69, Zfp207, Yipf4, Zfp939, Rbm18, Tti1, Nptn, Mir17hg, Zfp449, Cisd2, Hephl1, Fas, Snora81, Coa7, Riox2, Rlf, Kctd1, Ttf1, Hirip3, Setdb2, Ptcd3,
Fam185a, Det1, Nr3c1, Prpf4, Zfp105, 4930433B08Rik, Vps41, Tmbim1, Slc4a4, 2810013P06Rik, Snord11, Cpsf1, Tmem234, Akt3, Rars2, Sptlc1, Ttr, 4921511C10Rik, Utrn, Sdhd, Rhoj, H3c2, Rnase13, Mir302d, Akap10,
F630206G17Rik, Or10aa1, Trmt11, Erlin2, Mir5123, Smc5, Crebl2, BC037032, Pigb, Osgepl1, Atp2a2, Mplkip, Rnf182, Hus1b, Rdh5, Zscan21, Dhx33, Gstcd, Fgd4, Nat2, Lalba, Mir297-1, Atg14, Ube3c, Elac2,
Fundc1, Mkln1, Mir1967, Upf3b, Phtf1, Ccdc146, Atf2, Ndufa5, Piga, Rinl, AU019990, Dtwd1, Vps26a, Ehbp1, Slc49a4, AI607873, Mir490, Tmem237, Scarna17, Arrdc3, Styx, Chchd1, Mrpl35, Ecm2, Zcchc17,
Gm6654, Sgf29, 4930447N08Rik, Hepacam, Tipin, Elapor2, Abca6, Mpp1, H2ac10, Dedd, H3c6, Cenpq, Gnrh1, Ddx1, Tjp2, Pfkm, Enpp3, Ddx60, 1700066O22Rik, Lsm2, Nudcd2, 5730480H06Rik, Zfp609, Adck1, Otx1,
Pik3r1, Msrb2, Acot2, Xrcc4, Casp12, Mtmr12, Zdhhc21, Lrrc39, Cad, Ddx47, Spink5, Gosr1, Snord71, Rnf141, Naa15, Enpp4, Tgs1, Pcmtd1, Il1a, Pomt2, Mir351, Mtch2, Tlcd5, Nfkb1, Psmd9,
Golga3, Grk4, Dennd2c, Mapk8, Gtpbp4, 1110019D14Rik, Ncbp1, Nsmaf, Tmx3, Gm5860, Mir302b, Zbtb33, Tent2, Mrpl27, Sarnp, Mir23b, Ift74, H2bc6, Bltp1, Atg4c, Cdkl3, C1galt1, Zmynd11, Lrrc20, Fam149b,
Cd47, 3110021A11Rik, Plag1, Ssr1, Spcs3, Erlec1, Marveld2, Rad52, Btrc, Gm4278, Atp5mf, Rpl10, Zranb1, Grk5, Fn3krp, Gm16863, Cyp4b1, Phf11d, Cnih4, Trim55, H3c8, Exoc3, Snrpd1, Spg21, Nop9,
Il2rg, Snx25, Mkln1os, D330050I16Rik, Trpc2, Cep152, Agmo, Ebag9, Cep85l, Ifi44, F830016B08Rik, Gtf3c3, Phkg1, Tma7, Zfp652, Nkap, Ptdss1, Sepsecs, Psmb1, Oacyl, Eid3, Tchhl1, Ubxn2b, Fap, Mir20a,
D17H6S53E, C2cd3, Morrbid, Cluh, A330035P11Rik, Ndrg3, Rbm6, Tanc2, Polq, Cmpk1, Wdr11, Taf6, Zfp229, Gspt1, Akirin2, Rbm39, Vps13b, Mvp, H3f5, Dut, Mdm4, Rbm4, Pkd2l2, Snord67, Rabepk,
Mir208b, Mir22, Snora41, Dnajc15, Mrpl15, Herc6, Capza2, Ndufa2, Mir546, Trp63, Xk, Fbxo36, Mir686, Eif2d, Mrpl52, Pgm2l1, Gmeb2, Terb1, Nr1h3, Rnf169, Slc7a2, Zfp763, 4930455C13Rik, Ago4, Rad51ap1,
Rpl15, BC023829, Trim68, Kif3a, Chpt1, Aimp1, Hacd2, Gm20324, Iqgap1, Rnf121, Itih5, Tmem208, Fam174a, Asb7, Psmg1, Mtrex, Snord52, Fnta, Trmt1l, Scp2, Zbtb11os1, Epg5, Sspn, Zfp606, Atl1,
Cyyr1, Enpp2, Btf3, Ap3b1, Rpl27a, Gpr17, Dpy19l4, Ints12, H2bc13, 1700109H08Rik, Cwf19l1, Clec2d, Lrrcc1, Etfbkmt, Twf1, Ppp1cb, Pde7a, Rilp, Mir3966, Mir106b, Lhfpl2, Stn1, Nme5, Ifitm2, Anln,
4930412B13Rik, Ubxn8, Cenatac, Gskip, Nphp1, Tbx3os1, H3c4, Amfr, Commd9, Ppp1r3a, Gm10635, Eif3i, Gm11517, Col10a1, Wdr12, Lpgat1, Mccc1, Tmem68, Mir1933, Trmu, Gbp3, Pex14, Snord32a, Nt5c3, Mecp2,
Wac, Asb4, Prorsd1, Susd6, Rc3h2, Zmpste24, Zfp959, Thsd7a, Snrpc, Cfap418, Cfap45, Snord99, Polr1a, Slc25a44, Ttc4, Pitpnm2os1, Zmat1, Snord88c, Cdan1, Snord66, Wipf3, Ino80e, Mir5121, 4930522O17Rik, Tomm22,
Gfod2, E4f1, Fbxl18, Mir27b, Trappc11, Sdhaf4, Slc7a6os, Tmem144, Gm9079, Lrp10, Vma21, Ppcs, Gm2518, Ddx19a, Snora68, Cdc123, Edem3, 4930546C10Rik, Pyurf, Dynlt2b, Vrk3, Arf4, Sap30bp, H2bc3, Dennd2b,
Msh5, BC005561, Supt7l, B3galt2, Lrrc52, Slc25a30, H2bc12, Gemin7, Mir568, Nepn, Fhl1, Wdtc1, Adam32, Mtf1, Kti12, Ciao2a, 4930452A19Rik, Slc71a2, Gopc, Gm21057, Aldh5a1, 4930417O22Rik, Zeb2, Asxl1, Mat2a,
Steep1, Ints2, Adgb, Cpeb3, Dag1, Gmpr2, Pdha1, Hsd17b10, D030056L22Rik, Rnf38, Mrpl50, Fcsk, Pter, Taf1, Pkn2, Smim8, Ranbp2, Zfp189, Ndor1, Narf, Tmem126a, Cast, Kcmf1, Zbtb20, Nat8f1,
Sumf1, Rad23a, Mir186, Zfp608, Nvl, Lsp1, Zc3h13, Usb1, Stard13, Hectd2os, Urb1, Tmx4, 4933407L21Rik, Tbc1d19, Mrpl36, Ctps2, C1d, Cbx1, Herc4, Fgf1, Snrpb2, Snord12, Cenpa, Rchy1, Sf3b6,
Zfp740, Snord53, Stx16, Kif16b, 6430562O15Rik, Aifm1, Gm19522, Ufc1, 4930425K10Rik, Iqcb1, Nacc1, A630066F11Rik, Ccm2, Ndc1, Ythdc2, Lcorl, Acp2, Mir100, Mir181b-2, Mirlet7c-1, 1810030O07Rik, Clcc1, Triap1, Scaf8, Gmds,
2310020H05Rik, Slc25a40, 4930455D15Rik, Recql5, Tmem71, Ovca2, Ing4, Mir195a, Usp32, Leap2, Vcpkmt, Tmx2, AU022252, Vta1, Ubc, Palmd, Tmem87a, Ccdc22, Birc2, Mir3082, Aaas, Ccdc17, Utp20, Zfp426, Mir194-1,
1700102H20Rik, Mnmip1, Mir103-2, Dbf4, Crppa, Tnfsf13, Mir30c-2, Pnpla8, Pdcd2, Bbs12, Slc40a1, Gm10790, Snord57, Cd180, Zc3h15, Mir302a, Dnai4, Bcas3os2, Ccdc97, Isoc1, Chm, Cutc, Snora2b, Timm9, Ssh2,
Rnf146, C920021L13Rik, Alpk1, Abcd3, Atg7, Ppil2, Coq7, Mrpl39, Rmdn1, Mir466i, Atg16l1, Phf23, Hspa8, Mir30a, Mir340, Esf1, As3mt, Nudt5, Nop14, Snord90, Actr2, Cox15, Cox8b, Mir214, 2210416O15Rik,
Rnase10, Copa, Arl14ep, Cebpg, Eif2a, Mir1843a, Ormdl3, Moap1, Zkscan8, Zfp24, Gm19510, Stradb, Kdm6b, Tmem67, Fkbp7, Ttc33, Csrnp3, Fundc2b, Slc18b1, Nr2c2ap, Mir704, Me3, Farsa, Zfp954, Zfp759,
Nt5c3b, 5330439B14Rik, Vwa5a, Zfp37, Sec61g, Eif1, Slc4a7, Uckl1os, Rnf114, 4930511M06Rik, Lhx4, Hint3, Lsg1, Adgrf2, Mir99ahg, Wapl, Idh1, Arl2bp, Snx2, 5430403N17Rik, Fem1b, Diaph3, Gm19276, Ap5m1, Ppme1,
Ift81, Mir497, Ppp4r1, Mir208a, Med6, Ssr3, Ckap5, Stx17, Gtf2h1, Resf1, Cnep1r1, Orc3, Med21, Tomm7, Gpr21, Farsb, Mrps31, Cfap141, Zfr, Mterf1a, Pigk, Aldh9a1, Rbm41, Or2v2, Klhl6,
Apex1, Gpx1, Rnf111, Vti1a, Phxr4, Sclt1, Mir16-2, Ide, Rad1, Selenot, Parg, Snord92, Snora31, Slc10a6, Tctn3, Pkia, Fads1, Krtap5-5, 2210408I21Rik, Ucn, Brpf3, Dnajc10, Nemp1, Jpx, Ccnt1,
Lig3, Pigu, Wdr36, BC026590, Zfyve9, Gbp2, Simc1, Slc22a23, Ddx18, Uqcrb, Zfp882, Gm16982, H2bc11, Arl5a, Mir674, Echdc1, Slf1, Palld, Plekhg1, Rps27l, Gdap10, Dock3, Dstyk, Bbs4, Pdzd11,
Reep5, Mir1964, Zfp422, LOC106740, Sugct, Ift70a1, Rnpc3, Fam135a, Ccdc174, Gng5, Mir759, Gm19395, Smim26, H2bc8, Jund, Mir467f, Eif4ebp3, Ddx55, Ibtk, Cst3, Zfp689, Arih2, Mmut, Pinc, Rcsd1,
Eci2, Snord123, Osr2, Ruvbl1, Sf3b4, Tuba1a, Mir148b, Htatsf1, Supt16, Apool, H2ac4, Ift56, Numb, H4c12, Nf1, Mir1306, Ttc8, Gm5069, 4931430N09Rik, Senp7, Glce, Nsd2, Thap6, Tsr2, Mob1a,
St7, Cd302, Ppp1r8, Mir875, Iars2, Zfp473, Akap7, A830082N09Rik, Arg1, 1700110C19Rik, Cep162, Xpnpep1, Serpinb6a, Srprb, Phka2, H1f4, Rfesd, Mtln, Hibadh, Gdi1, Slc10a3, Paip2b, 1700065J18Rik, Nrde2, Usp45,
Fra10ac1, Oit3, Ssrp1, Mbip, Mir18, Ipp, Enthd1, Abcb7, Plpp6, C1galt1c1, Akr1c14, Mir721, Gtf2ird2, Rpf2, Htr2b, Mr1, Itgav, Ppp1r1c, 1700096J18Rik, Immp1l, Tbck, Nufip1, Zfp654, Pdcd6, Rtraf,
Cnpy4, Slc35b4, Gid8, Ptgr2, Zfp81, 5730405O15Rik, Cimip6, Zfand6, Galnt11, Mccc1os, Wdhd1, Zbtb6, Ppp2r3a, A230056P14Rik, Ndufs4, Zfp40, Sall4, Mir761, Ccdc32, Eif2s1, Lmod2, H3c3, Trpm7, Fancb, 2610307P16Rik,
Smu1, Mir331, Agpat3, Cdh17, Nsd3, Tceal1, Gm10400, Eftud2, Igf2bp3, Nit2, Lcor, Gm3716, Pskh1, Socs4, Pde6d, Pex5, Pon3, Zfp53, 2310039L15Rik, Gm9958, Tmem116, Sack1e, Snora20, Hypk, H1f5,
Mir599, Smyd1, Atp10d, Mir1b, Lpin2, Snord33, 1810024B03Rik, Smarcad1, Sipa1l2, Pura, Sae1, Snora70, Dapp1, Mir701, Mir324, Snord35a, Cdc16, Zfp952, Gde1, Snord42a, Lrtm1, Mir98, Stk24, Hmbox1, Plrg1,
4930545L23Rik, AA465934, Tfb1m, Mrps18a, Tirap, Uxt, Wdr76, Ttc5, Rpl22l1, Cnbd2, 3110021N24RIK, Sfxn4, Shld2, Cetn4, Paics, Ripk1, Parp12, Rnf115, Rangap1, Tjp1, Usp39, 4930599N23Rik, Cwc27, 4933424G05Rik, Zfp30,
Tpp2, Slc25a27, Smarcc1, Mtmr2, Cab39l, Nap1l5, Crybg3, Cip2a, H2ax, Mir150, Magt1, Gm10532, Elp4, Cavin2, Prmt3, Atp5mc3, Eif2s3x, Psd3, Gm19466, 5430428K19Rik, Afap1l1, Mir215, Cpeb4, Taf2, Zfyve16,
Mrpl11, Fbxo22, Sc5d, Gtf2a1, 4833419F23Rik, Prdx4, Phf20, 2500004C02Rik, Tmem123, Rab44, Trip4, Ascc3, Ferry3, 9230102K24Rik, Anxa1, Itgb1, Oxsm, Nhsl1, Aga, Scamp1, A930007I19Rik, Uba2, Ntaq1, P3h1, Nxpe2,
Cnih1, Eme1, Naa10, Zfp560, A930019D19Rik, Nono, Phc1, Ift46, Snrnp200, Psme3ip1, Nr4a2, Polr2h, Sugt1, Mir719, Tmem38b, Ctc1, Gm5779, Ccdc34os, Csrp3, Camk1, Ccdc15, Snord17, Fnip1, H1f2, Gatad2b,
Mir133a-1, Zfp800, Polr1f, Mettl3, Arhgap21, Ppp3cb, Timm23, Ikzf2, Camta2, Adamts6, Oxnad1, Scarna9, 1700101I11Rik, Nus1, Naip2, Ears2, Pcca, Mitd1, Invs, Prdm2, Taf9, Rnf13, Zfp72, 2810001G20Rik, Slu7,
Rnf139, Tmem220, Leo1, Mre11a, Ift70a2, Tgfbr1, Snord72, 1500009L16Rik, Isca2, Herc3, Usp54, Fmo1, Rpn1, Tmem253, Arsb, Lmtk2, Leprotl1, U2af1, 1600023N17Rik, Atg12, Ythdf2, H2ac13, Secisbp2l, Tlr3, Fam114a2,
Usp15, Arb2a, Zfp410, Rps27, Fam204a, Mllt10, Rabggtb, Mir126a, Mier1, Mir5114, Mir19b-1, Gm1110, Itgb1bp2, Dis3l, Fbxo25, Slc67a2, Gpc5, Mss51, Zmym4, Iws1, Iars1, Map3k4, Zfp11, Rrp15, Tmc3,
Cpped1, 0610030E20Rik, Faim, Riiad1, H2ac11, Snord61, Zfp235, Klf12, Zbtb38, Gm19557, Gm10509, Slc7a6, 1700066B17Rik, Pm20d2, Mir23a, Cep350, Alkbh3, Snx12, Ifih1, Pes1, Eif6, Fam168b, Acy3, Pigbos1, Pex13,
Mir15a, C530005A16Rik, Arhgap15os, Dcbld1, E2f7, Krr1, Utp23, 9330158H04Rik, E230029C05Rik, H2bc14, Mid2, Pik3ip1, Brca2, Hltf, Mir24-1, Nudc, Mir5128, Mir190a, Zfp874a, Ptpn12, C87436, Gabarapl1, Atxn2, Cep170, Fgd6,
R3hdm2, Abcb1a, Stt3a, 4833420G17Rik, Tmem182, Bcl2l15, Gm2a, Zfp846, Senp1, Ankrd29, Rft1, Eif2ak3, Mon2, Tceanc, Gprasp1, Ndufaf5, H2bc15, A230072C01Rik, Slc7a11, 1700034J05Rik, Ifitm5, Elp1, Snord47, Tex53, R3hdm1,
Bloc1s6, Rnls, Manea, Slc25a5, Eif2ak4, Pfkfb2, Arih1, Mak16, Tsc1, Tmem167, Pcmt1, Tbk1, Mir706, Chrm2, Phtf1os, Rbms2, Golph3l, Kri1, Nab1, Rpl30, Snora5c, Dhx8, Pofut1, Cacna1d, Apba3,
Papolg, Tmpo, Immp2l, Atp5mg, Med1, Tmem230, Gbp6, Ifnlr1, Tnk2os, Phf3, Tmem179b, Mir15b, Alkbh8, Snord69, 4930578M01Rik, Clec14a, A530016L24Rik, Fdx1, Mef2c, Smim18, Gnl2, Zfp870, Pln, Ankrd40, Vwa8,
Wtap, Tm9sf2, Cops3, Tiprl, Rassf9, Itgb6, H3c15, Plac8l1, Mospd2, Ywhaq, Chac2, Cxxc4, Gm17751, Zfp820, Psmc1, Armcx5, Acad9, Zfp708, Gm10440, Mysm1, Mir19a, Slfn4, Rasgrp3, Pi15, Pex7,
Etfrf1, Slc25a15, Cbr4, Abhd4, Tmem39b, Snord34, Tprkb, Sike1, Nipsnap2, Krt222, Cdc37l1, Gja1, Ess2, Phka1, Ppat, Atp11b, Csgalnact2, H4c14, Zbed5-ps, Gfm2, Ppil4, Nsun6, Rps27rt, Sema3c, Lyset,
Itsn2, Cyb5r4, Snora62, Lyst, Tm2d1, Bloc1s5, Arhgap42, Mfap3, Pgbd1, Ube2a, D3Ertd751e, Casq1, Iigp1, Btbd3, Fez2, Coq2, Pts, 2310001H17Rik, Skp1, Emcn, Igfbp3, Itm2b, Ivd, Gsto2, Casp8ap2,
Vma12, Nsa2, Slc25a2, Rnf135, Pikfyve, Eya1, Slc8a1, Glo1, 2810002D19Rik, C230035I16Rik, Zfp944, H1f3, Gpr75, Ubfd1, Plscr2, 2010310C07Rik, Mterf3, Ube2n, Tmem203, Poglut1, Uba3, Myoz2, Gm13363, Slc35d2, Plaa,
Rabgap1, Pdcd4, Zbtb17, Rin2, Slmap, Spata7, Rpl29, Aptx, 2410021H03Rik, H2ac21, Srpk2, Lars2, Rtcb, Arl14epl, Gm12530, Snrnp40, Ramp2, Mettl13, Nkiras2, Spdyaos, Tpk1, 4933408J17Rik, Parp11, 2310068J16Rik, Ptrh2,
Clca1, 1700019G24Rik, Asb15, Mrpl9, TAZ, 9130209A04Rik, Ik, Vezt, Hps5, Ufl1, Atraid, Impdh2, Pgap4, Ints9, Slc31a1, Npc2, Gm9776, Olr1, Snord7, Gatad1, Haus1, Fam124b, Tubb4b, Mettl15, Uba6,
Nek7, Harbi1, Gm6498, Slc16a4, Fbrs, Dennd6b, Wdr41, Taf7, 5830428M24Rik, 1700064M15Rik, Wwp2, Timm8b, 5430402O13Rik, Zfp764l1, Atp9b, Micu1, Aasdhppt, Fbxw7, Hsd17b7, Prep, Nudt13, Ccr1l1, Pde4d, Aldh7a1, Dnai7,
Mir5101, Nicn1, AF357399, Rnft1, Trak2, Brix1, Afg3l2, Synj2bp, Fbxo45, Gatc, Snord70, Igip, Ccdc191, Gpr146, 4933427D14Rik, Snord87, Clca2, Erp44, Pi4k2a, Ttc1, Irag2, Smim30, Mast2, Zfp706, Rala,
Serpinb1a, Atg5, Them4, Mettl5, Tspan8, Slc35a1, Nup43, Dph6, Snord15b, Ankrd42, Mir7-1, Bcl11a, Zfp87, Noc3l, Zfp85, Gstz1, Ccdc50, Gm3086, Mir503, Med7, Gsta4, Zswim5, Plagl2, Rab21, Bud13,
Rgs7bp, Srek1ip1, Eml5, Pnliprp1, Atp2b4, Csnk1g1, Cycs, Mir1945, Polg2, H2bl1, Atp5if1, Zfp518a, Dnaaf10, Pigg, H2ac18, Mthfd2l, Sec22b, Mirlet7a-1, Abca5, Alas1, Ogfrl1, Trim12c, Skic8, Gm20597, Pip4p2,
Pkd2, Gm16336, 9130401M01Rik, Adamts9, Slc25a17, Stard3nl, Dph3, Wdr45, Fbxo46, Catip, Ncoa6, Mir367, Efcab7, Ubap1, Fbxl9, Zfp637, A630072M18Rik, Hmg20b, Apex2, Scyl2, Zfp758, Tsn, Gm1653, H1f1, Tmt1a,
Mrrf, Gm17745, Oxct1, Nbas, Ccar2, Tmem223, Cd28, Fam171a1, Prmt7, Mettl8, Vps37c, Naa60, Map2k5, 1600020E01Rik, Chd2, Ntf3, Xpo5, Depdc5, Ctsc, Egf, 1700007J10Rik, Ccnc, Ptpn4, Ecscr, Vmp1
